COLLAGENOSIS, FAMILIAL REACTIVE PERFORATING
Homo sapiens, DisGeNET, all sources

UMLS: C1857624
Class: Disease or Syndrome

Score below 0.1, mostly text-mined (7):
LOC110806263, ASCL1, FGFR3, HLA-B, HLA-DQB1, HLA-DRB1, MIR25
